Organism: Homo sapiens
Source: Rat Genome Database disease ontology annotations
Further genes annotated only to more specific terms: 4604
Evidence codes: EXP inferred from experiment; ISO sequence orthology

Genes annotated directly (23):
- KCNQ1 (potassium voltage-gated channel subfamily Q member 1): EXP from CTD PMID:23975432
- MBD4 (methyl-CpG binding domain 4, DNA glycosylase): severity, ISO PMID:12130785
- RUNX1 (RUNX family transcription factor 1): ISO PMID:22171576
- FEN1 (flap structure-specific endonuclease 1): disease progression, ISO PMID:12119409
- COPA (coat protein complex I subunit alpha): EXP from CTD PMID:42286202
- BAX (BCL2 associated X, apoptosis regulator): EXP from CTD PMID:12663524
- PCSK5 (proprotein convertase subtilisin/kexin type 5): ISO PMID:19737405
- NR1H4 (nuclear receptor subfamily 1 group H member 4): EXP from CTD PMID:23178280
- CDKN1A (cyclin dependent kinase inhibitor 1A): EXP from CTD PMID:11535846; ISO PMID:11212250
- CDKN1B (cyclin dependent kinase inhibitor 1B): EXP from CTD PMID:24185511
- BCL2 (BCL2 apoptosis regulator): EXP from CTD PMID:10223192
- MAPK8 (mitogen-activated protein kinase 8): ISO PMID:17591974 | treatment, ISO PMID:23327547
- MUC2 (mucin 2, oligomeric mucus/gel-forming): EXP from CTD PMID:12468628
- PRKCD (protein kinase C delta): EXP from CTD PMID:11983831
- APC (APC regulator of Wnt signaling pathway): EXP from CTD PMID:14706516; ISO PMID:16959882; ISO PMID:17360473; 1 more
- MCL1 (MCL1 apoptosis regulator, BCL2 family member): ISO PMID:32179094
- XPA (XPA, DNA damage recognition and repair factor): EXP from CTD PMID:16962818
- CTNNB1 (catenin beta 1): EXP from CTD PMID:10223192
- PRKCA (protein kinase C alpha): EXP from CTD PMID:11983831
- PLA2G2A (phospholipase A2 group IIA): ISO PMID:19037975
- CDH2 (cadherin 2): ISO PMID:7502046
- MAP3K8 (mitogen-activated protein kinase kinase kinase 8): ISO PMID:23064365
- GSK3B (glycogen synthase kinase 3 beta): treatment, ISO PMID:24670930

Disease: Intestinal Neoplasms
Tumors or cancer of the INTESTINES.
Identifier: DOID:9002245
Synonyms: Cancer of Intestines; Cancer of the Intestines; Intestinal Neoplasm; Intestines Neoplasm; Intestines Neoplasms
Parent terms: is a intestinal disease; is a Gastrointestinal Neoplasms
Child terms with annotated genes: intestinal cancer (4321); intestinal benign neoplasm (55); Duodenal Neoplasms (2); Cecal Neoplasms (8); Intestinal Carcinoid Tumors (1); Gastro-Enteropancreatic Neuroendocrine Tumor (19); Colorectal Neoplasms (4606)
